Gene list: hyperthyroidism
Species: Homo sapiens
Database: Harmonizome dataset GWASdb SNP-Phenotype Associations
Description: A thyroid gland disease that involves an over production of thyroid hormone. (Human Disease Ontology, DOID_7998)
Link: http://jjwanglab.org/gwasdb/gwasdb2/gwasdb2/go_trait/HP:0000836
Set type: phenotype
Association: gene-phenotype associations by manual GWAS curation
Measurement: genetic association by data aggregation from genome-wide association and other genetic association studies

Genes (45):
TSHR, TSBP1, C1QTNF6, SLAMF6, HLA-J, TCF19, CCHCR1, ABCF1, MUC22, FCRL3, ITPR3, MOG, CEP128, DDX39B, TG, FCRL1, RAC2, TNF, CEP43, NELFE, SLA, TAP2, RNASET2, CD5L, BACH2,
ABO, FCRL2, CFB, CALD1, LACTB, SLC4A4, VAV1, TASP1, IGF2BP3, CCN4, STAC, RTKN2, CSMD3, RIN2, CNTNAP2, KALRN, RNF144A, CIPC, ACSF3, IRF2BPL
